Organism: Homo sapiens
Source: Harmonizome
Gene-disease associations sourced from curated repositories, GWAS catalogues, animal models and the scientific literature

## Severe Alpha Thalassemia
Genes: ATRX, HBA1, HBA2

## Pai-1 4G/5G Polymorphism
Genes: ACE, CRP, PLAT, PLG, SERPINE1, TGFB1

## Pediculus Capitis Infestation
Genes: MT-CO1, KDR, MT-CYB, WDHD1

## Hepatic Ductular Hypoplasia
Genes: JAG1, NOTCH2

## Android Obesity
Genes: DBP, SERPINE1

## Ovale Malaria
Genes: G6PD

## Primary Tuberculosis
Genes: IFNGR1

## Squamous Cell Breast Carcinoma
Genes: ERBB2, TNFSF10

## Pancreatic Duct Stenosis
Genes: SCT

## Vertebral Artery Dissection
Genes: COL3A1, COL5A2

## Temporal Epilepsy, Familial
Genes: DEPDC5, LGI1

## Factor X Deficiency Disease
Genes: F10

## Lymphocytic Dermatitis
Genes: CSF3

## Mirror Hands
Genes: EMB

## Posterior Column Ataxia With Retinitis Pigmentosa
Genes: FLVCR1

## Mild Hypermetropia
Genes: RDH12

## Deep Seated Dermatophytosis
Genes: CARD9

## Deforming Arthritis
Genes: COL2A1

## Acute Coagulopathy
Genes: ANGPT2, F2

## Focal Lissencephaly
Genes: GPX4

## Lacrimal Puncta, Absence Of
Genes: FGF10, FGFR2, FGFR3, IGSF3, TP63, UBR1

## Fibroblastic Osteosarcoma
Genes: TP53

## Subperiosteal Abscess
Genes: CRP

## Drug-Induced Pneumonitis
Genes: CD274, IL2

## Adenocarcinoma, Colonic, Somatic
Genes: RAD54L

## Endometrial Stromal Nodule
Genes: JAZF1, SUZ12

## Sweeney-Cox Syndrome
Genes: TWIST1, TWIST2

## Schneckenbecken Dysplasia
Genes: INPPL1, SLC35D1

## Bilateral Breast Hypoplasia
Genes: FSHB, NIN, TP63

## Vitamin D Dependent Rickets 2
Genes: PTPN2


Collection: DisGeNET Gene-Disease Associations
